deoxyguanosine
Homo sapiens, Harmonizome dataset GeneRIF Biological Term Annotations

Set type: biological term
Association: gene-biological term associations from literature-supported statements describing functions of genes
Measurement: association by literature curation

Genes (9):
- TK2 (thymidine kinase 2)
- DCK (deoxycytidine kinase)
- POLI (DNA polymerase iota)
- NT5C1A (5'-nucleotidase, cytosolic IA)
- POLH (DNA polymerase eta)
- IGHMBP2 (immunoglobulin mu DNA binding protein 2)
- PNP (purine nucleoside phosphorylase)
- TOP1 (DNA topoisomerase I)
- DGUOK (deoxyguanosine kinase)
